increased circulating creatine kinase level
Mus musculus, Mouse Genome Informatics, Mammalian Phenotype annotations of single-gene genotypes

an elevation in the concentration in the blood of an enzyme that catalyzes the reversible transfer of creatine to phosphocreatine

Identifier: MP:0010090
Synonyms: elevated circulating CK level; elevated circulating CPK level; elevated circulating creatine kinase level; elevated circulating creatine phosphokinase level; elevated circulating creatinine kinase level; elevated circulating phospho-creatine kinase level
Parent terms: is a abnormal circulating creatine kinase level; is a increased circulating enzyme level; is a increased creatine kinase level

Genes whose perturbation gives this phenotype (63):
- Adcy1 (adenylate cyclase 1): Adcy1<tm1b(EUCOMM)Wtsi>/Adcy1<tm1b(EUCOMM)Wtsi>
- Agl (amylo-1,6-glucosidase, 4-alpha-glucanotransferase): Agl<tm1Geno>/Agl<tm1Geno> PMID:25092169; Agl<tm1a(EUCOMM)Wtsi>/Agl<tm1a(EUCOMM)Wtsi> PMID:24613482; Agl<tm1b(EUCOMM)Wtsi>/Agl<tm1b(EUCOMM)Wtsi>
- Ano5 (anoctamin 5): Ano5<tm1Lrk>/Ano5<tm1Lrk> PMID:26911675; Ano5<em1Huyi>/Ano5<em1Huyi> PMID:30712070
- Ap4e1 (adaptor-related protein complex AP-4, epsilon 1): Ap4e1<tm1b(KOMP)Wtsi>/Ap4e1<tm1b(KOMP)Wtsi>
- Asah1 (N-acylsphingosine amidohydrolase 1): Asah1<tm1.2Geno>/Asah1<tm1.2Geno> PMID:29908121
- Ascl5 (achaete-scute family bHLH transcription factor 5): Ascl5<em1(IMPC)Ccpcz>/Ascl5<em1(IMPC)Ccpcz>
- Barx2 (BarH-like homeobox 2): Barx2<tm1b(EUCOMM)Hmgu>/Barx2<tm1b(EUCOMM)Hmgu>
- Bbs4 (Bardet-Biedl syndrome 4): Bbs4<Gt1Nk>/Bbs4<Gt1Nk> PMID:16794820
- Birc6 (baculoviral IAP repeat-containing 6): Birc6<em1(IMPC)Ccpcz>/Birc6<+>
- C1qtnf3 (C1q and tumor necrosis factor related protein 3): C1qtnf3<tm2b(EUCOMM)Wtsi>/C1qtnf3<tm2b(EUCOMM)Wtsi>
- Capn3 (calpain 3): Capn3<tm1.1Hiso>/Capn3<tm1.1Hiso> PMID:20592470
- Cav3 (caveolin 3): Cav3<tm1Mls>/Cav3<tm1Mls> PMID:11259414
- Cd300ld2 (CD300 molecule like family member D2): Cd300ld2<em1(IMPC)Wtsi>/Cd300ld2<em1(IMPC)Wtsi>
- Col4a1 (collagen, type IV, alpha 1): Col4a1<deltaex40>/Col4a1<+> PMID:21625620
- Cst6 (cystatin E/M): Cst6<em1(IMPC)Ccpcz>/Cst6<+>
- Cul9 (cullin 9): Cul9<em1(IMPC)Ccpcz>/Cul9<em1(IMPC)Ccpcz>
- Dhtkd1 (dehydrogenase E1 and transketolase domain containing 1): Dhtkd1<tm1Zgwg>/Dhtkd1<tm1Zgwg> PMID:29661920
- Dmd (dystrophin, muscular dystrophy): Dmd<mdx>/Dmd<mdx> PMID:26566673; Dmd<mdx>/Y PMID:6583703; Dmd<mdx>/Dmd<mdx> PMID:2967442; 4 more
- Dysf (dysferlin): Dysf<tm1Kcam>/Dysf<tm1Kcam> PMID:12736685
- Epb41 (erythrocyte membrane protein band 4.1): Epb41<tm1Cnby>/Epb41<tm1Cnby> PMID:9927493
- Epc1 (enhancer of polycomb homolog 1): Epc1<tm1a(EUCOMM)Wtsi>/Epc1<+>
- Fcrl2 (Fc receptor like 2): Fcrl2<em1(IMPC)H>/Fcrl2<em1(IMPC)H>
- Fkrp (fukutin related protein): Fkrp<tm1Itl>/Fkrp<tm1Itl> PMID:20675713
- Gbe1 (1,4-alpha-glucan branching enzyme 1): Gbe1<tm2.1Hoa>/Gbe1<tm2.1Hoa> PMID:26385640
- Ghr (growth hormone receptor): Ghr<tm1Jjk>/Ghr<tm1Jjk> PMID:15138153
- Ighmbp2 (immunoglobulin mu DNA binding protein 2): Ighmbp2<nmd-2J>/Ighmbp2<nmd-2J> PMID:15069027
- Immt (inner membrane protein, mitochondrial): Immt<Gt(AW0256)Wtsi>/Immt<+> PMID:36974636
- Irf6 (interferon regulatory factor 6): Irf6<em1(IMPC)Wtsi>/Irf6<em1(IMPC)Wtsi>
- Itga7 (integrin alpha 7): Itga7<tm1Umr>/Itga7<tm1Umr> PMID:9354797
- Large1 (LARGE xylosyl- and glucuronyltransferase 1): Large1<myd>/Large1<myd> PMID:7602333
- Lmna (lamin A): Lmna<Gt(S7-1F1)Sor>/Lmna<Gt(S7-1F1)Sor> PMID:21818413
- Lrig3 (leucine-rich repeats and immunoglobulin-like domains 3): Lrig3<em1(IMPC)Ccpcz>/Lrig3<em1(IMPC)Ccpcz>
- Lrrk1 (leucine-rich repeat kinase 1): Lrrk1<tm1b(KOMP)Wtsi>/Lrrk1<tm1b(KOMP)Wtsi>
- Mpv17 (MpV17 mitochondrial inner membrane protein): Mpv17/Mpv17 PMID:18818194
- Mxra7 (matrix-remodelling associated 7): Mxra7<tm1b(EUCOMM)Wtsi>/Mxra7<tm1b(EUCOMM)Wtsi>
- Niban1 (niban apoptosis regulator 1): Niban1<em1(IMPC)Ccpcz>/Niban1<em1(IMPC)Ccpcz>
- Nos3 (nitric oxide synthase 3, endothelial cell): Nos3<tm1Unc>/Nos3<tm1Unc> PMID:19036847
- Pdia4 (protein disulfide isomerase associated 4): Pdia4<tm1b(EUCOMM)Wtsi>/Pdia4<tm1b(EUCOMM)Wtsi>
- Pitpnc1 (phosphatidylinositol transfer protein, cytoplasmic 1): Pitpnc1<em1(IMPC)Kmpc>/Pitpnc1<em1(IMPC)Kmpc>
- Prkaa2 (protein kinase, AMP-activated, alpha 2 catalytic subunit): Prkaa2<tm1b(EUCOMM)Hmgu>/Prkaa2<tm1b(EUCOMM)Hmgu>
- Ptprm (protein tyrosine phosphatase receptor type M): Ptprm<em1(IMPC)Rbrc>/Ptprm<em1(IMPC)Rbrc>
- Rnf168 (ring finger protein 168): Rnf168<em1(IMPC)H>/Rnf168<em1(IMPC)H>; Rnf168<tm2b(EUCOMM)Hmgu>/Rnf168<tm2b(EUCOMM)Hmgu>
- Rnf208 (ring finger protein 208): Rnf208<em1(IMPC)Ccpcz>/Rnf208<em1(IMPC)Ccpcz>
- Romo1 (reactive oxygen species modulator 1): Romo1<em1(IMPC)Kmpc>/Romo1<+>
- Rps2 (ribosomal protein S2): Rps2<tm1.1Geno>/Rps2<+> PMID:34103648
- Sbsn (suprabasin): Sbsn<em1(IMPC)Ccpcz>/Sbsn<em1(IMPC)Ccpcz>
- Sgca (sarcoglycan, alpha (dystrophin-associated glycoprotein)): Sgca<tm1Kcam>/Sgca<tm1Kcam> PMID:18252746; Sgca<tm2Kcam>/Sgca<tm2Kcam> PMID:18252746; Sgca<tm2Kcam>/Sgca<tm2Kcam> PMID:28797108
- Sgcd (sarcoglycan, delta (dystrophin-associated glycoprotein)): Sgcd<tm1Mcn>/Sgcd<tm1Mcn> PMID:10862711; Sgcd<tm1Mcn>/Sgcd<tm1Mcn> PMID:28797108
- Sgcg (sarcoglycan, gamma (dystrophin-associated glycoprotein)): Sgcg<tm1Mcn>/Sgcg<tm1Mcn> PMID:10485893; Sgcg<tm1Oza>/Sgcg<tm1Oza> PMID:12609501
- Sirt3 (sirtuin 3): Sirt3<tm1b(EUCOMM)Wtsi>/Sirt3<tm1b(EUCOMM)Wtsi>
- Slc28a3 (solute carrier family 28 (sodium-coupled nucleoside transporter), member 3): Slc28a3<em1(IMPC)H>/Slc28a3<em1(IMPC)H>
- Slc38a7 (solute carrier family 38, member 7): Slc38a7<em1(IMPC)Ccpcz>/Slc38a7<em1(IMPC)Ccpcz>
- Sptbn2 (spectrin beta, non-erythrocytic 2): Sptbn2<tm1b(EUCOMM)Hmgu>/Sptbn2<tm1b(EUCOMM)Hmgu>
- Stim1 (stromal interaction molecule 1): Stim1<tm3Ics>/Stim1<+> PMID:30576443
- Stmn2 (stathmin-like 2): Stmn2<em1(IMPC)Kmpc>/Stmn2<+>
- Sync (syncoilin): Sync<tm1.1Ked>/Sync<tm1.1Ked> PMID:18594912
- Tcf20 (transcription factor 20): Tcf20<em1(IMPC)Wtsi>/Tcf20<em1(IMPC)Wtsi>
- Tmem41b (transmembrane protein 41B): Tmem41b<tm1b(KOMP)Wtsi>/Tmem41b<+>
- Trpm1 (transient receptor potential cation channel, subfamily M, member 1): Trpm1<tm1b(KOMP)Wtsi>/Trpm1<tm1b(KOMP)Wtsi>
- Trub1 (TruB pseudouridine (psi) synthase family member 1): Trub1<tm1b(EUCOMM)Hmgu>/Trub1<tm1b(EUCOMM)Hmgu>
- Ubxn10 (UBX domain protein 10): Ubxn10<tm1b(EUCOMM)Wtsi>/Ubxn10<tm1b(EUCOMM)Wtsi>
- Zdhhc13 (zinc finger, DHHC domain containing 13): Zdhhc13<skc4>/Zdhhc13<skc4> PMID:20548961
- Zmpste24 (zinc metallopeptidase, STE24): Zmpste24<tm1Otin>/Zmpste24<tm1Otin> PMID:11923874
